Organism: Homo sapiens
Source: DisGeNET, all sources
Class: Finding

Score 0.1 to 0.3 (11):
ACTB TIMM8A GCH1 HPCA SUOX TH KMT2B TUBB4A THAP1 FA2H PANK2

Disease: Generalized dystonia
UMLS: C1848954
